# Food Intolerance (Disorder)

Organism: Homo sapiens
Source: Harmonizome dataset DisGeNET Gene-Disease Associations
Set type: disease
Association: gene-disease associations curated from genetic association studies
Measurement: genetic association by data aggregation from genome-wide association and other genetic association studies

Genes (8):
ALG3, ATG16L1, COG8, ELN, FOXO3, IL15, MLXIPL, SLC7A7

Link: https://www.disgenet.org/browser/0/1/0/C0149696
